Organism: Homo sapiens
Source: Harmonizome dataset ProteomicsDB Cell Type and Tissue Protein Expression Profiles
Set type: cell type or tissue
Association: protein-cell type or tissue associations by differential expression of protein across tissues and cell types
Measurement: protein expression by mass spectrometry

High expression (30):
PSAP, LTA4H, NPC2, LPP, CAT, CAPG, CD81, ASAH1, ALB, PRDX2, DDAH2, CSRP1, TPP1, BLVRB, CDC42, CYB5A, FABP5, VAT1, ILK, LAP3, PSMD9, HAGH, DHRS7, CD59, TPM2,
NAMPT, GSTO1, EHD4, LAMTOR5, SAMHD1

Low expression (642):
MRPL11 RPL18A RPL7 ANAPC7 MRPS14 DDX41 MRPL44 RPL3 MRPS34 CD2BP2 MRPL39 RPL13A SRPK1 THOC1 RPL4 PRPF31 PES1 PRPF3 SRSF2 NDUFB9 RPL15 SUPT6H RPL6 ZW10 CDC27
PDHX MRPS23 CSNK2A2 DDX27 RPL36 RPL14 RBM12B MRPL46 THOC6 RRS1 MRPS5 RPS4X CFAP20 YME1L1 MRPS18B PUS1 RCOR1 MRPL14 MRPS35 DKC1 MRPS27 RPL8 MACROH2A1 BRAT1 SSRP1
NUP98 DNMT1 MTA2 FTH1 NUP85 RPL32 GTPBP4 PRPF6 CPSF3 FBL MRPL38 NXF1 PRPF8 FDFT1 SUN1 IPO8 PPP2CA RSL1D1 MRPL1 GET4 GFM2 SMARCA5 SNRNP200 GTF3C4 RPS29
MSH2 NUDT21 YARS2 SLC27A4 NDUFAF4 NUDT2 DDX54 RRP1 DDX18 AKAP8L CPSF1 TCF25 EBNA1BP2 RFC5 TOP2B GTF3C1 CDC16 PGAM5 PPP4R2 NUP107 SUPT16H DDX56 KDM1A MRPS17 KPNA6
PIN4 CSNK1A1 MED23 MOV10 MTREX POLD1 NDUFA11 LOC101929876 NFS1 MCM6 RPL5 IRF2BP1 SNRPA1 NDUFS2 TRIP4 RPS13 EDC4 CTNNBL1 SMARCA4 NCOA5 C11orf58 PLRG1 DPF2 IK PSMG2
SMG8 DCAF1 KDM3B ACP1 CNOT9 ARMC6 FASTKD2 GTF3C3 PNO1 MED24 CTR9 POLR2A TFIP11 MIOS RBM28 CCNK UBTF SURF1 NOP14 TIMM17B PAM16 PRPSAP1 PELP1 TERF2 NHP2
LRWD1 EXOSC7 PTCD3 ZNF326 LYAR COA3 ARMC8 BMS1 EXOSC8 AKAP8 TOMM34 DHX8 DDX20 TFAM NUP133 GLMN EP400 RPLP0 PYCR3 CNOT7 SNW1 TRAF2 PHKA2 SMN1 SMPD4
PHKB TOP1 BRD2 LARP7 SUGP2 MRPS28 MRPS7 DHX30 RPL35 RPS16 RPS27 TSLIG3A ABCF2 ATP6AP2 AHCTF1 RPL7A FAF1 RPL9 NAT10 GYS1 RPL10 RPL28 DLAT ZCCHC8 RPL19
ZC3H18 CETN2 USP48 FOXRED1 MRPL53 NOP2 SUGP1 NUP35 RRP15 DENR LEO1 POLR2B STAG2 RPL26 FARSA WDR18 RPL18 NOP56 CLPX SKIC3 RPL21 RPS11 EXOSC1 PRKAA1 SPTLC2
VIPAS39 LUC7L2 ANKRD17 BRD3 ADNP EXOSC4 DDX47 DNAJA3 CBX3 RBM8A ANKRD28 RBM4 CIAO2B EXOSC2 RPSA AQR RPL12 HPF1 NUP188 RPS2 RPLP1 ABRACL PSMD12 PDS5B NOC2L
PRP4K PWP1 PRRC2A EXOSC10 SF3B1 SMNDC1 NDUFV1 ASCC3 RPS15A RRP1B BAG2 SUPV3L1 MFN1 RRP12 UBR7 POLR1A PCIF1 CDC23 ESF1 XRCC1 RASA1 TAOK1 NOP9 MIPEP MYO18A
VTA1 NUP93 SRRM1 POLR3A HSPA14 RPL13 PPP1R11 RPS5 FXR1 NDUFS5 RBBP4 INTS3 SRRM2 DDX24 LSG1 HAT1 SON RBM27 YWHAE XAB2 GTF3C5 ELAC2 NIFK PGAM1 DDX3X
RFC3 RAB4A RAVER1 KPNA4 SNRNP40 CSNK2A1 POLE3 NELFA RPS18 PSMD8 RPL23 PSME3IP1 CPSF7 NUDCD1 WDR33 IFT25 COPS3 SF3B3 COMMD4 PIGK EIF4E2 SCAMP4 SMARCC1 NCBP2 RPS8
POGZ RPL11 MCM2 RFC4 CFDP1 THOC5 RPL27 DDX23 RPS19 DCTN3 TERF2IP ERLIN2 CDK9 DHX29 MRPL24 TRIM33 BCAS2 SRSF10 CHLSN DDX21 RANBP2 PNN PUS7 RPS6 CCAR2
WDR12 METTL3 RACK1 NUP210 GRWD1 THOC2 ARAF SART1 NUP88 CDK7 MARS1 RFC1 UQCR10 UBQLN4 SRSF6 SMC2 CBX1 ILKAP HEATR3 GIPC1 GNL3 UBE4B SMC1A TUBGCP3 RETREG3
RPS20 COPS5 CSTF1 POLR2H DCTPP1 NARS2 HNRNPAB PSMG1 NELFB NUP58 RCC1 RPS9 CCDC86 FTSJ3 EXOSC6 PTDSS1 PIK3R4 SMARCD2 BCCIP RPL23A PHB1 MCM4 XRCC5 STRBP CUL4A
RBM22 NUP155 NAA35 IWS1 GIGYF2 MTA1 OSBPL8 PARP1 AGL NUP160 RPL10A APEH MYG1 NUP43 DNAJC19 TRAP1 RPS27A VRK1 KRT1 MTX2 EFTUD2 ACTL6A PIK3C2A IPO4 DDX46
XRN1 VIRMA MTMR12 EIF4E SF3B6 STK26 FXR2 SERBP1 EIF3M SNRPD3 HTATSF1 RBBP7 OGA NAA38 RAE1 FASTKD4 RFC2 PRPF4 XPO5 RPRD2 UBXN1 NMD3 IPO11 ORC4 RBM12
AARS2 WASHC5 PRPF40A IRF2BPL GTF2F2 PARN NPM1 RPS3 MRPL20 LARS2 PFDN4 RPAP3 HECTD1 TUBGCP2 CPSF2 SRP14 EIF1AD BANF1 GEMIN5 PAF1 FBXO22 RPL38 RPS3A CBX5 NOP58
CHMP7 RRM1 NPM3 NACA HSPBP1 MAP2K3 UBE3A USP39 H1-4 PRPF38B ABCB7 SRA1 HACD3 NUP214 PPP4C RPLP2 SPAG7 PDHB OSTC CHCHD3 PPP1R8 U2SURP NDUFS8 SRSF9 CDC73
ZC3H11A ZNF622 SRSF5 LUC7L3 COPG2 DHX15 RPS23 LARP1 HERC4 FLOT1 FEN1 PSPC1 EMC4 SF3A3 ZMYND8 EEF1E1 DSP CSE1L CLUH PFKM NUP37 NTMT1 ZFR PRMT5 SEC23IP
TELO2 GATAD2A STRN4 SMC4 MYO6 MORC3 SMU1 MCMBP COPB2 BUD31 MSH6 UBE2K MYBBP1A PDHA1 PSMD7 USP10 POLR2C PSMG3 NCSTN STX16 COG3 STAMBP RPS14 METTL1 POLR1B
CMAS ERH TRA2A FAF2 SNAPIN SORD ANP32B GTF2E1 PQBP1 GTPBP1 MORC2 THUMPD3 HSP90AB4P RPS24 EIF2B5 PDPR CHD4 AP1S1 SSU72 EXOSC9 TMX2 NDUFB1 PKN2 GATAD2B RBBP5
PCID2 LSM14A COG5 NUP50 FLOT2 DHX38 CAMK2G STK38 DNAJC2 RTF2 RPA1 MCM3 MVB12A KGD4 MEPCE ATP5MF PDE12 RPP30 KARS1 SRSF11 EXOSC3 EIF3F IDI1 RBM25 RBM39
SNRPF CWF19L1 RPS7 PPWD1 GNAS PRKDC GPN1 PSMB6 NDUFS3 DRG1 CTCF ZC3HC1 RPS28 PSMD6 EXOSC5 RPS15 HSP90AB2P EIF3E RPL31 PRPSAP2 RPL17-C18orf32 RNF20 CNOT1 SEH1L CAD
GLS RBM42 PPP1CC WDR5 IPO5 RPL24 PUF60 RIF1 LARS1 EMD NCAPD2 SF3B4 PUM1 ATAD3A DYNLL1 RHOT2 WBP11

Gene list: non-small cell lung cancer cell line
